GO term: rRNA (adenine-N1-)-methyltransferase activity
Species: Saccharomyces cerevisiae S288C
Database: Gene Ontology annotations
Description: Catalysis of the reaction: S-adenosyl-L-methionine + adenine(645) in 25S rRNA = S-adenosyl-L-homocysteine + N(1)-methyladenine(645) in 25S rRNA.
Identifier: GO:0106142
Parent terms: is a rRNA (adenine) methyltransferase activity
Aspect: molecular function
Evidence codes: IBA biological aspect of ancestor; IEA electronic annotation

Genes annotated directly (1):
- RRP8 (25S rRNA (adenine645-N1)-methyltransferase): enables, IEA; IBA
